Cell type: Neural stem cell, Hypothalamus
Species: Mus musculus
Database: CellMarker 2.0
Cell Ontology: CL:0000047
Papers: Irx3 and Irx5 in Ins2-Cre cell regulate hypothalamic postnatal neurogenesis and leptin response +. Nature metabolism 2021 (PMID 33859429)
Tissue: Hypothalamus
Condition: normal

Marker genes (6):
- Agt (angiotensinogen): experiment (PMID 33859429)
- Hes5 (hes family bHLH transcription factor 5): experiment (PMID 33859429)
- Htra1 (HtrA serine peptidase 1): experiment (PMID 33859429)
- Mfge8 (milk fat globule EGF and factor V/VIII domain containing): experiment (PMID 33859429)
- Ntsr2 (neurotensin receptor 2): experiment (PMID 33859429)
- Sox2 (SRY (sex determining region Y)-box 2): experiment (PMID 33859429)
